Organism: Mus musculus
Source: MSigDB 2026.2.Mm, GO biological process

Members (386):
Aars1 Abcf1 Aco1 Ago1 Ago2 Ago3 Ago4 Aire Ajuba Akap6 Akt1 Akt1s1 Akt2 Alkbh1 Alkbh3 Alkbh5 Ang Ang2 Ang4 Ang5 Ang6 Aplp1 App Atxn3 B3gntl1
Bank1 Barhl2 Bc1 Bcl3 Boll Btg2 Bzw1 Bzw2 C1qbp Calr Caprin1 Cdk4 Cdk5rap1 Celf1 Cep112 Cirbp Cnbp Cnot1 Cnot10 Coa3 Cpeb1 Cpeb2 Cpeb3 Cpeb4 Csde1
Ctif Cyfip1 Cyp1b1 Dap Dapk1 Dapk3 Dapl1 Dazl Ddx25 Ddx39b Ddx3x Ddx6 Depdc5 Dhfr Dhx29 Dhx36 Dhx9 Dnajc1 Dnajc3 Dus3l Eef2 Eef2k Eefsec Eif1 Eif2a
Eif2ak1 Eif2ak2 Eif2ak3 Eif2ak4 Eif2b1 Eif2b2 Eif2b3 Eif2b4 Eif2b5 Eif2s1 Eif2s2 Eif2s3x Eif2s3y Eif3b Eif3e Eif3k Eif4a1 Eif4a3 Eif4a3l1 Eif4a3l2 Eif4e Eif4e2 Eif4ebp1 Eif4ebp2 Eif4ebp3
Eif4enif1 Eif4g1 Eif4g2 Eif4g3 Eif5 Eif5b Eif6 Elavl1 Elavl4 Enc1 Ep300 Epha4 Eprs1 Erbb2 Etf1 Fastkd2 Fastkd3 Fbxo4 Fbxw8 Fech Fmr1 Foxo3 Fxr1 Fxr2 Gapdh
Gapdhrt Gapdhrt2 Gcn1 Gemin5 Gigyf1 Gigyf2 Gm58354 Gpr155 Grb7 Gsk3b Gspt1 Gtdc1 Guf1 Gzmb Gzmc Habp4 Hbb-bs Helz Hhex Hnrnpd Hnrnpl Hnrnpu Htatip2 Ifrd2 Igf1
Igf2bp1 Igf2bp2 Igf2bp3 Igfbp5 Il6 Ilf3 Impact Inpp5e Ins1 Ins2 Ireb2 Itga2 Jmjd4 Khdrbs1 Klhl25 Krt13 Krt17 Lamtor1 Larp1 Larp4 Larp4b Limd1 Lin28a Lrpprc Lsm14a
Malsu1 Map3k20 Mapk1 Mapk3 Mapkapk5 Metap2 Mettl14 Mettl18 Mettl3 Mettl5 Mettl8 Mif4gd Mir1247 Mir125a Mir135a-1 Mir143 Mir186 Mir1a-1 Mir1a-2 Mir3960 Mir448 Mir466l Mir7116 Mir7b Mir875
Mir9-1 Mirlet7b Mirlet7g Mknk1 Mpv17l2 Mrpl1 Mrpl13 Mrpl4 Msi1 Msi2 Mtg1 Mtg2 Mtor Mvk Nanos1 Nanos2 Nanos3 Nat10 Ncbp1 Ncbp2 Nck1 Nck2 Ncl Neurl1a Nfat5
Ngdn Ngrn Niban1 Nmnat2 Nolc1 Npm1 Nprl2 Nsun3 Nsun5 Ogfod1 Ogt Otud6b Pabpc1l Padi6 Paip1 Paip2 Paip2b Parp16 Patl1 Patl2 Pcbp1 Pcif1 Pink1 Piwil1 Piwil2
Pkm Pkp1 Pld1 Plxnb2 Pml Poldip3 Ppp1ca Ppp1r15a Ppp1r15b Prg3 Prkaa1 Prkaa2 Prkca Prkch Prkdc Prmt1 Prr16 Prrc2a Prrc2b Prrc2c Pstk Ptafr Ptk2b Pum2 Pum3
Pura Purb Pus7 Pym1 Qki Rack1 Rara Rbm24 Rbm3 Rbm4 Rbm4b Rbms3 Rbx1 Rgn Rgs2 Rheb Rida Rmnd1 Rnf139 Rnf152 Rnh1 Rpl10 Rpl13a Rpl38 Rpl5
Rplp1 Rplp1rt Rps27l Rps3 Rps4x Rps6kb1 Rps6kb2 Rptor Rpusd3 Rpusd4 Rraga Rragc Rxra S100a9 Samd4 Samd4b Samtor Sars1 Scrib Secisbp2 Secisbp2l Sepsecs Serbp1 Serp1 Sesn2
Sh3bgrl Shfl Shmt1 Shmt2 Slc6a6 Smyd5 Srp9 Ssb Syncrip Taco1 Tarbp2 Tbk1 Tcof1 Tent2 Tent5b Thbs1 Tia1 Tifab Tmed2 Tnf Tnrc6a Tnrc6b Tob1 Tpr Trap1
Trim71 Trmt10c Trnau1ap Trub2 Tsc2 Tyms Ucn Uhmk1 Unk Upf1 Upf3a Upf3b Uqcc2 Usp16 Usp4 Usp5 Wapl Wdr24 Wt1 Wtip Xrn1 Ybx1 Ybx2 Ythdf1 Ythdf2
Ythdf3 Ywhag Zar1 Zar1l Zcchc4 Zfp36 Zfp36l1 Zfp36l2 Zfp36l3 Zfp385a Zfp598

Set: GOBP_REGULATION_OF_TRANSLATION
regulation of translation
Exact source: GO:0006417
